Organism: Homo sapiens
Source: miEAA, NPInter mature

microRNAs (19):
hsa-miR-1287-5p, hsa-miR-149-3p, hsa-miR-151a-3p, hsa-miR-15b-3p, hsa-miR-186-3p, hsa-miR-196a-3p, hsa-miR-21-3p, hsa-miR-3128, hsa-miR-3162-5p, hsa-miR-3173-3p, hsa-miR-323a-3p, hsa-miR-4270, hsa-miR-4329, hsa-miR-500a-3p, hsa-miR-548c-3p, hsa-miR-549a-3p, hsa-miR-616-3p, hsa-miR-941, hsa-miR-96-3p

microRNA set: DDB1
